# eukaryotic initiation factor 4E binding

Organism: Canis lupus familiaris
Source: Gene Ontology annotations
Aspect: molecular function
Evidence codes: IBA biological aspect of ancestor; IEA electronic annotation

Binding to eukaryotic initiation factor 4E, a polypeptide factor involved in the initiation of ribosome-mediated translation.

Genes annotated directly (3):
- EIF4EBP1 (eukaryotic translation initiation factor 4E binding protein 1): enables, IEA; IBA
- EIF4EBP2 (eukaryotic translation initiation factor 4E binding protein 2): enables, IEA; IBA
- EIF4EBP3 (eukaryotic translation initiation factor 4E binding protein 3): enables, IEA; IBA

Genes annotated directly: enables, IEA (4):
C8orf88 EIF4G1 HHEX LARP1

Identifier: GO:0008190
Synonyms: eIF4E binding
Parent terms: is a translation initiation factor binding
